Organism: Xenopus tropicalis
Source: Gene Ontology annotations
Aspect: cellular component
Evidence codes: IBA biological aspect of ancestor; IEA electronic annotation

Genes annotated directly (1):
- pam16: part of, IEA

Genes annotated directly: part of, IBA (5):
dnajc15, dnajc19, grpel1, grpel2, timm44

GO term: PAM complex, Tim23 associated import motor
Protein complex located on the matrix side of the mitochondrial inner membrane and associated with the TIM23 mitochondrial import inner membrane translocase complex (GO:0005744); ATPase motor activity to drive import of proteins into the mitochondrial matrix.
Identifier: GO:0001405
Synonyms: mitochondrial import motor; PAM complex; pre-sequence translocase-associated import motor; presequence translocase-associated import motor
Parent terms: is a inner mitochondrial membrane protein complex; part of TIM23 mitochondrial import inner membrane translocase complex; part of mitochondrial matrix
